GO term: cellular response to corticotropin-releasing hormone stimulus
Species: Xenopus laevis
Database: Gene Ontology annotations
Description: Any process that results in a change in state or activity of a cell (in terms of movement, secretion, enzyme production, gene expression, etc.) as a result of a corticotropin-releasing hormone stimulus. Corticotropin-releasing hormone is a peptide hormone involved in the stress response.
Identifier: GO:0071376
Synonyms: cellular response to corticoliberin stimulus; cellular response to corticotropin-releasing factor stimulus; cellular response to CRF stimulus; cellular response to CRH stimulus
Parent terms: is a response to corticotropin-releasing hormone; is a cellular response to peptide hormone stimulus
Aspect: biological process
Evidence codes: ISS sequence or structural similarity

Genes annotated directly (1):
- crhr1.2.S (corticotropin releasing hormone receptor 1, gene 2 S homeolog): acts upstream of or within, ISS
